# central nervous system neuron development

Organism: Rattus norvegicus
Source: Gene Ontology annotations
Aspect: biological process
Evidence codes: IEA electronic annotation; IEP expression pattern; IMP mutant phenotype; ISO sequence orthology; ISS sequence or structural similarity

The process whose specific outcome is the progression of a neuron whose cell body is located in the central nervous system, from initial commitment of the cell to a neuronal fate, to the fully functional differentiated neuron.

Genes annotated directly (11):
- Brinp1 (BMP/retinoic acid inducible neural specific 1): involved in, ISO
- Fgf8 (fibroblast growth factor 8): involved in, IMP PMID:9630220
- Fgfr1 (Fibroblast growth factor receptor 1): involved in, IMP PMID:17314281
- Gabrb1 (gamma-aminobutyric acid type A receptor subunit beta1): involved in, IEP PMID:15158077
- Gba2 (glucosylceramidase beta 2): involved in, ISS; ISO
- Map2 (microtubule-associated protein 2): involved in, ISO
- Nova2 (NOVA alternative splicing regulator 2): involved in, ISO
- Npy (neuropeptide Y): involved in, IEA; ISO
- Ntrk2 (neurotrophic receptor tyrosine kinase 2): involved in, ISS; ISO
- Pals1 (protein associated with LIN7 1, MAGUK p55 family member): involved in, ISS; IEA; ISO
- Taok1 (TAO kinase 1): involved in, ISS; ISO

Genes annotated directly: acts upstream of or within, ISO (15):
- Agbl4 (AGBL carboxypeptidase 4)
- Agtpbp1 (ATP/GTP binding carboxypeptidase 1)
- Ascl1 (achaete-scute family bHLH transcription factor 1)
- Atp7a (ATPase copper transporting alpha)
- Btg2 (BTG anti-proliferation factor 2)
- Cdk5 (cyclin-dependent kinase 5)
- Foxg1 (forkhead box G1)
- Gata2 (GATA binding protein 2)
- Hprt1 (hypoxanthine phosphoribosyltransferase 1)
- Kiaa0319 (KIAA0319 homolog)
- Lep (leptin)
- Lingo1 (leucine rich repeat and Ig domain containing 1)
- Lmx1b (LIM homeobox transcription factor 1 beta)
- Neurog2 (neurogenin 2)
- Ttc36 (tetratricopeptide repeat domain 36)

Genes annotated directly: involved in, IEA (4):
- Plxna3 (plexin A3)
- Plxna1 (plexin A1)
- Dclk2 (doublecortin-like kinase 2)
- Plxna4 (plexin A4)

Further genes annotated to more specific terms (81):
Adarb1, Adat3, Arhgap35, Arhgef28, Arx, Atf5, Atg7, B4galt5, B4galt6, Bhlhe22, Cdh11, Chrnb2, Cntn2, Crk, Crkl, Dcc, Dclk1, Dcx, Disc1, Draxin, Drd1, Drd2, Epha4, Ephb1, Ephb2,
Ephb3, Fbxo45, Fezf2, Fgfr2, Gbx2, Gli2, Gnaq, Kifbp, L1cam, Lhx6, Lhx8, Mycbp2, Nanos1, Ndel1, Ndnf, Nfib, Nhlh2, Nin, Nr2e1, Nr4a2, Nrp1, Nrp2, Ogdh, Pafah1b1, Phox2b,
Prdm8, Prkca, Pten, Ptk2, Rac1, Rac3, Rapgef2, Robo1, Robo2, Sall3, Samd4b, Scn1b, Scyl2, Sema3a, Sema3e, Slc4a10, Slit2, Sox1, Spast, Spg11, Sptbn4, Szt2, Tctn1, Tfap2a, Tsku,
Ubb, Uqcrq, Wdr47, Wnt5a, Zeb2, Zmiz1

Identifier: GO:0021954
Parent terms: is a neuron development; part of central nervous system neuron differentiation
Child terms with annotated genes: forebrain neuron development (37); olfactory bulb interneuron development (9); central nervous system neuron axonogenesis (43); cerebellar neuron development (5)
